# Posterior parietal association areas, layer 4

Organism: Mus musculus (genes given as human orthologs)
Source: Harmonizome dataset Allen Brain Atlas Adult Mouse Brain Tissue Gene Expression Profiles
Set type: tissue
Association: gene-tissue associations by differential expression of gene across tissues
Measurement: gene expression by in situ hybridization

High expression (727):
RHPN2, WDR62, NPBWR1, R3HDM2, FGF6, DMRT2, MMGT1, ACRV1, HDX, HOXC12, CLDN14, RPSA, OBP2B, LSM6, TOMM40, MSRB1, LDHA, SMTNL1, WDR54, C2orf80, TAS2R16, GPA33, GK, PLEKHA4, S1PR4,
EID2, ARL6IP5, GABRR1, MCM9, TLX3, PFKP, MTA1, PGK2, RPAP3, ERCC6L2, SEPTIN1, CLDN23, DHH, NOC4L, HOXD12, DUSP6, CCAR2, DNAJB5, NOP2, CKMT2, DMTN, AP4S1, DOHH, KIFBP, MED14,
DLG1, NEMP1, SELENOW, PCDHB4, ACAP1, DHPS, CAMK1G, CAMK2A, LIN54, ANKRD44, CDCP2, SEMA3G, GADD45B, LIPN, TREML2, FBXO41, GIT1, TNNC1, TG, EGR2, STEEP1, MSC, PREX1, METTL25B, BCDIN3D,
DCTN6, NR2C2AP, PIN4, RAB17, TICAM2, POP1, RGS4, NECTIN3, LIPG, SAFB, ACOT9, CDH19, OPN1SW, LMTK2, UBA1, SYN1, FRMD6, CLEC18B, IL17RA, GIPC1, JSRP1, STARD8, KRT77, KIF2C, NR4A1,
TRIAP1, NDUFAF3, FLOT1, RNF214, ABCB7, HECW2, EIF4EBP1, BBLN, WDR64, NMRK2, USP44, CHRM3, LTB, IGFN1, HMGCR, DCLRE1A, LOC728637, RFLNB, SPRYD7, IL17A, MAPK4, CNTF, TEX26, CSTF1, JPT2,
CUEDC1, NOL4, MLIP, GATD1, SENP1, CACNG2, TSGA10IP, ZNF22, SH3BP2, GLT8D2, KCNH3, SPRED1, DCLRE1B, ZDHHC16, MADD, BCL2L14, PDZRN3, ARNT2, C11orf68, OR13J1, LY6D, EGLN1, CNKSR1, SORL1, NRXN1,
PTPN23, PACSIN1, BSN, EGR1, OR9Q1, ITPRID1, KCNB1, KLHL41, BANP, ASIC2, HHIPL1, PDSS1, TRIM54, RGS13, XAB2, MYLK3, SDHC, SYTL2, CREBBP, DACT2, EPOP, NME7, CCNT1, SMARCC1, CAMP,
SPATS2L, GDF6, VTI1A, B9D2, FZD9, SLC27A5, MLPH, CGGBP1, OR14J1, MRPS17, CACNG3, EGR3, GCAT, WHR1, ZBTB45, PRM3, RAB6A, ADRB1, KBTBD4, SKA1, NLN, FADD, CHCHD5, USP30, PPM1H,
EXD2, CLRN1, CLBA1, DNAJC6, ZDHHC8, ZNF281, WNT9A, PPP1R37, PIERCE1, CCDC18, BROX, ATG13, PPAT, GSC2, PRRG3, TRA2A, KATNAL1, IL10RB, STXBP5, ANXA11, CCT6B, GAPDH, BAG5, SPAG5, CUX2,
CDC27, RILPL2, RAPH1, MAN1A2, KRT12, IGFBP6, SAP30BP, MTFR1L, STX1A, BTBD10, RBSN, LGALSL, SRARP, DYNLT5, OPCML, SLC30A3, OCSTAMP, TPR, MBOAT2, KIF21B, DCBLD2, TTLL11, MTPN, NHERF4, LCLAT1,
CAPG, PROCR, FMR1, ALDH3A2, PITPNM2, WDR82, RADX, HSPG2, CILK1, CD207, OVOS2P, ZNF416, GGA1, RGR, SPTAN1, PANK1, RBBP4, PCDHGB3, KPNA6, DCAF5, ZFP37, CDKN1A, TNRC18, DUSP3, VGLL4,
IGFBP1, OR52H1, ZGPAT, DUSP14, GML, SKAP2, RGMB, HACD2, ADAP1, AGXT, MRPL53, OLFM2, SUSD4, LTK, ARHGAP32, CCDC9, CMIP, SERBP1, JDP2, LINGO1, DCAF12, ARNT, PIGW, CLEC4F, ZNF771,
SNX15, CTRB2, ACSM5, FLAD1, PIM3, MANSC4, SUMO2, STAMBP, WDR83, LINGO2, LIN28A, OPA1, INTS15, SRPX2, MAP9, IL23A, ABHD14A, TIPARP, ARL4D, FSTL4, MYCBP, IL18, KLHDC1, UBTD2, DDX41,
MTARC2, EPB41L2, WDR45B, RAB11B, ARL13B, ANPEP, TBXA2R, AKAP7, HCFC2, WASF2, ATXN2, NCKAP1L, HPCA, SLC39A10, HEATR3, WNT10A, CHMP4C, CDCA2, C3orf70, RETREG2, STX1B, NCAPG, TMEM132D, ZFAND3, PPME1,
CTU1, ULBP1, ST3GAL5, BMP1, CAMTA2, HKDC1, MIDN, PLPP2, ZNF282, CYP4A11, POLR2H, PCNX3, GPI, PITX3, GPAM, SLC46A1, AK9, RAI1, NMD3, KLHL28, SEMA6B, PDXP, GBP4, OR52B2, AFAP1L1,
TRUB2, SHISA5, INSM2, ARL16, SEC13, BMERB1, GATB, VGLL3, NPNT, MIMS2, C1orf210, QTMAN, IGFBP4, TET3, GDNF, LCA5L, FHOD3, SPIN1, PDE8B, FGFBP3, IL13, OSGEP, ACSS1, MAD2L1BP, CDK9,
TBC1D30, RBM22, ADAM18, FGF9, POLR2G, RASSF3, DACH2, MAK16, RPE65, PTPN5, TNKS2, RTF1, MYL2, CDH12, ACSM3, TSNAX, PGBDF, SELENOK, ARCN1, AKT1S1, MELK, PPM1L, LARGE1, DPP8, MRPS34,
SLC50A1, FBXL14, PAPOLG, HPS6, FAM167B, INAVA, DUOX1, LMBRD2, PRAG1, TMEM14A, UNC45A, DIAPH3, FOXC1, R3HDM1, TUSC1, PRICKLE1, MYRIP, SLC4A11, TTC38, ACVR1B, VOPP1, MAP3K12, HIVEP3, FPGT, CSRNP3,
ZNF280D, PAK6, ASAP1, DEF6, FSCN1, GAPVD1, RLF, KIAA1549L, FAM124A, ARFGAP3, LYRM2, ROBO3, BMF, SRPX, PDP1, ARFGEF3, TRIM31, PGBD5, CD40, LDB2, CYRIB, MPIG6B, RANBP9, MRGPRX4, PRR3,
LACTB2, GIMAP6, KIF1C, TRIB1, KCNV1, STARD3, MIB1, MPHOSPH6, TIMMDC1, JADE3, CDKN2AIP, MERTK, DHX16, NKPD1, SMARCE1, FAM229B, DTX4, EIF2AK2, FST, DUSP18, UPB1, MRPS18C, TRAPPC6A, NUDT3, MAGI3,
DDX19A, SPAM1, NEIL3, MED22, TMPRSS11E, MEF2D, ATP12A, GFRA2, NCF2, ELP6, TNFRSF13B, IRF2BP1, GCA, SRSF6, EIF4A1, SEC11A, ZSCAN5B, OSGIN2, JAGN1, PKNOX2, LSR, DYM, OTUD6B, RRM2, C1R,
TRDMT1, MAPK11, ZC3H18, VPS13A, CDK17, SNAP29, BCOR, PRKG2, FBXW4, USP13, ADGRF2P, CERS1, AFG2A, LIMD2, OR10W1, GOLGA7B, ABL1, BAZ1A, CATSPERZ, FBXW11, NUDT16L1, OVGP1, ID2, FAAH, RASAL2,
SEC61A1, NKAPL, RASGEF1B, TBP, PPIA, MAGEH1, ARHGAP30, SMPDL3B, NMI, TOE1, SLC10A5, CEP20, HMX2, BRWD3, AKR1C4, POMGNT1, TMEM151A, PRDM15, LZIC, TIPE2, NAA35, MTERF2, SLC30A10, PTK2, UNC50,
FBXW7, HSPB6, BRSK1, DHRS7B, SNCB, CALHM6, CCDC92, ANK3, NGEF, TMEM86A, BORCS5, FZD3, GNRHR, TPGS1, PTPRN, PADI3, NFIX, WDFY4, SFXN3, MS4A7, PPP3R1, EFCAB6, SPRED2, SPRY2, PSMC3IP,
FHIP1B, TNRC6B, GPR34, TAS2R31, SMPD1, AMZ2, STX5, LRRC4C, ACAD10, C10orf90, UTS2R, ADAD1, PKN1, ETV5, TMEM263, CNPPD1, RUNDC1, CCN1, RFTN2, PER1, ELK4, EIF1AD, DPY19L1, CRYBB1, SPATA2,
TNNT3, CDKL5, TAB2, MED25, NSD1, SHANK2, NUDT17, LZTS3, COX20, PGS1, TBX4, ELAPOR1, CA5A, ITPA, CCDC166, TMEM52, MINPP1, GBA2, SLC22A6, CFAP184, MRPS11, IER5, TBC1D20, SPACA3, LUZP2,
TSPAN11, FAM171A1, MRAS, CLPS, RFC5, ORC6, AGAP2, HAUS3, PLA2G2E, SF3B3, TSPAN5, IRX6, FGA, IBSP, NUDT12, EPHX4, ADAM20, UGT2B7, CENPU, ARPP19, RHOT2, SULT2B1, KRT35, CFAP91, MON1B,
LAMP5, SKIC8, NAA20, DMXL2, ANKRD34A, BDNF, ZC3H3, PDGFB, TTC13, DNASE1L2, SCHIP1, CD14, DCTN5, SCYL2, TCOF1, KLF15, CHMP7, MUC6, GNAZ, POLI, CYP46A1, PDK1, PI15, VPS26C, MAST3,
USP7, NEU1, SLC23A1, STK38, CCKBR, KRT1, TMEM17, SPP2, UQCRQ, MIEF1, ZDHHC7, COXFA4L3, UPF3A, SLC30A1, RB1, TUT7, RPP25, GSTO2, LARP4B, CADM4, TCF20, SYT1, MAGI2, NPTX2, PTGS2,
UBE2G1, RAPGEF1

Low expression (845):
ETAA1, RPL12, AIF1L, NUBPL, ARHGAP6, ZDHHC11, PLA2G4A, DOCK5, BTBD16, LMBR1L, CATSPER3, DTNA, POLD2, CLHC1, ASB15, TMPRSS12, ZCCHC4, CDC25C, AKR1D1, GFAP, TLR7, EBF3, TMEM38B, MARVELD3, ANKRD22,
STAB1, ADCY10, PPP1R27, ENTPD2, ABCC6, ARHGEF10, CRYGS, MYO15A, NUF2, VIT, CA14, AGPAT3, GC, ARL2, RYR3, SLC22A2, RPL28, EFEMP1, DLK1, PPP1R13B, LYPD3, MAOB, RINL, DBX1, CMTM7,
GALNT1, NACA, CLEC1B, CHERP, LGALS8, ABHD3, GPR37, CAPZA3, CMTM5, COL5A2, USP18, PIGV, ZBTB20, ABCG2, MASP2, FOXA1, ELMO1, HEATR5B, ABHD5, BPIFB4, IL21, EIF4G2, FBXL21P, PGM1, AURKAIP1,
FA2H, TMUB1, PDGFRB, IFNGR2, ALS2, TMEM186, STK32A, GAL, PLEKHG1, LRSAM1, KRT28, PAG1, HOPX, ITGB2, CD44, PCSK6, SLC25A43, TANC1, FAM120A, SNX20, B4GALT4, CKAP2, CXCL10, SEMA3D, UPK3BL1,
WFDC8, TGFB3, TXNIP, AMY2B, ATP1A2, PIGP, HGD, BICC1, NID1, DNAJC19, MYLK, LRRC66, CCT4, CDK18, GJB1, SLC8A3, MGARP, GFRA1, TEK, AMPD3, DCAF10, PELO, ELMO3, HSD3B7, LYZL1,
KLHL7, C19orf81, VSTM4, SLC6A12, HTR5A, FBXO48, ABCA13, PDXK, RSU1, BNIPL, VAT1, ADAM28, CNN1, QKI, SPR, PEX14, PYGM, GRAMD2B, PMP22, SOX13, EPS15L1, BZW1, SOS2, IL13RA2, MIA2,
GLUD1, OSR2, LIMK2, CAPN13, SERPING1, CCDC78, AUNIP, CARHSP1, MEIG1, ENKUR, ZNF618, LRBA, TRAPPC5, TMEM63A, TRAF3IP2, MTRF1L, EPCIP, FASTK, ATP11A, ANXA2, FOXF1, RASGRP3, MMUT, NCS1, NAT1,
AAAS, SLC16A10, RPL17, FCGRT, H1-8, ALDOC, SLCO1A2, GJC3, ABRACL, ART5, PHACTR2, SDC4, P2RY10, GNL3L, EHD4, GORASP1, TNFRSF21, ZAN, LRRC8A, KHK, SMOC1, NUP37, RGS3, EIF3A, ARID1A,
CD74, GTF3C1, UTP6, PRIM1, DYNC1I1, ZC2HC1C, GOLIM4, DLGAP4, ERP27, PAIP2, NELL1, FGFR1, IGSF1, INPP4B, ADPRH, SYPL1, UMPS, HNRNPA2B1, HLA-DQA1, METTL21A, SNX22, PBX3, CYP2J2, ATP6AP2, TSLP,
TMPRSS11A, ERCC6L, NLRC5, NPR2, CNPY1, SVOPL, PIGK, GPN3, PACRGL, MTCL3, DDC, RPN2, UBLCP1, SEBOX, HMGA1, CNKSR3, DCP1B, E4F1, MEP1B, SLC6A11, CXCL12, PLIN2, UBD, CCDC6, LRP11,
KLHL5, TADA2A, PLEKHN1, RASSF2, SERPINH1, SPOCK2, CDH5, DOK1, GLO1, IGDCC4, SEMA6A, AHNAK, TOP1MT, NKAIN4, AHR, PIK3R3, CFAP65, CRYAB, PRR5L, RAB29, TCF7L2, AHCY, WSCD1, VDAC3, ZUP1,
RSBN1L, PUF60, PCMTD1, GPR139, RAP1GAP, BAZ2A, SCAND1, TWSG1, SERPINB1, ACHE, ANKRD29, TACR3, BTLA, SLC16A3, SLC33A1, ECSIT, SELENOP, GPR171, ATF3, ACAA2, KLF1, MVK, CIMAP1D, SDAD1, SMS,
CD55, ADCY5, SHCBP1, TMEM53, CYP2E1, ITPK1, EVI2A, TMEM242, PLK3, IZUMO1, ZNF658, ME1, DENND5A, SMPDL3A, IRF1, POLR3E, IDNK, DBI, VPS35L, FRMD4B, C4orf51, ATIC, TGFB2, AMDHD2, DOP1A,
S100A16, SLC6A13, HS6ST2, ALDH4A1, RPL23, GDF10, MMP9, TMEM160, PLEKHG2, SEMA6D, CD164, RFK, CDK5RAP1, P2RY6, STX18, KDM2B, VSX2, WSB1, GALNT17, ARL8A, ZBTB7C, INPP5B, DLL1, DAAM2, SPON1,
LDHD, ALKBH4, TMEM9, TCEA3, ZMAT2, TAFAZZIN, UBN2, DIS3L, MGRN1, OS9, RIIAD1, DPYSL3, CST7, MMACHC, CD274, TMPO, CYP27A1, SLAMF9, USP54, GPR137, NPC1, CXCR2, CSDE1, CDKL4, NDST4,
MMD2, MOG, PAK2, CHCHD10, IQCK, BCAN, TRAP1, LRRC18, ERCC4, NT5E, ALDH1A1, PPCDC, SLC28A3, CLDND2, FLNA, YTHDF2, MRPL41, PPCS, MIMS1, APOOL, DPP6, RBM4, EMC9, ABCC9, NRROS,
RPL4, GJB2, CCL19, SEZ6L2, PRRX2, CELF4, TBCD, TNK1, CIDEB, TINAG, ZNF648, OR6S1, LPAR1, OLIG1, CHST2, LHFPL3, USO1, PTRHD1, FGFRL1, TMEM176A, EVA1B, KCNJ13, CALML5, CLDN2, NGDN,
STEAP3, FOXA2, DHX35, SLC5A3, NTS, ARHGEF16, EPS15, CISD2, MRPS28, PLD2, ARMC6, PTDSS2, IL17RB, TGFBR2, PCF11, QDPR, P4HA2, ATOH1, CTSV, ZNF384, HCRTR2, RFTN1, MAGED2, CA2, CD79B,
ATP2B3, NDRG1, UGT2B28, MUSTN1, TSPAN13, NBAS, NBR1, TRPM2, CASP8AP2, TMEM35A, GALM, OAS1, TSPAN4, BUB1B, HINFP, S100PBP, NDUFS3, MTHFD2L, CNN3, IL36R, BLTP2, SNURF, ABCD4, CDX2, GDAP2,
CD300LG, GNG11, TUBE1, NDUFB8, CNTFR, ATP13A5, PHGDH, EFCAB7, CHID1, MAPKAP1, BCAS1, TMLHE, ATP6V0E2, SELENOV, NOTCH3, ABCG8, RHOG, TSPAN33, ANKRD65, NUDT21, PRR18, DES, AQP4, GSDME, NPHS1,
MAG, VPS35, UAP1L1, SLC23A3, TYW5, BCS1L, GLTP, NDUFV1, ESPL1, ZFYVE21, SMIM14, FADS1, C6orf136, GLP1R, TCF15, DNAJC17, DNASE2, PIK3C2B, ATP5F1A, DDX3X, ABHD4, FHL5, TRPM3, CTNNA3, OLFML1,
PLEKHH1, COPE, AQP1, STX2, PDLIM2, MTSS1, IP6K2, CLDN11, COLEC11, TMEM171, KRT40, MBP, PRPS2, GPRC5B, DAAM1, ADCY7, EMP1, THOC5, BAMBI, WTIP, LRPAP1, OR11H6, COL16A1, IFT52, INIP,
VPS4A, RBM11, KDF1, TMEM205, CRABP2, N4BP2, IDH2, ARRDC3, TGDS, GOT2, MS4A3, CANX, MITF, PARPBP, ZYX, P2RY14, ETHE1, NRSN2, MEOX2, LY96, RPS12, TP53, BPIFA1, HOOK3, SLCO3A1,
BLCAP, SPATS1, GPR65, TMEM150C, CHRNB2, RRAD, KCNK13, ST3GAL1, SOX5, DGKA, ATP2C2, CDK1, CDC73, CACNA2D4, RNF151, CASQ1, EFS, U2SURP, SLFNL1, GOLGA7, SLC6A9, MYOT, AKT1, VPS16, FASTKD2,
TMEM225, ERBIN, SLC40A1, C1orf74, TP53INP1, FIGNL1, TSPYL4, BLTP1, RPL18A, SND1, GFUS, TCTA, AVP, SLC39A12, A2M, MOK, KCND1, RNASET2, VTN, TBXAS1, RINT1, PPM1D, MPND, EDEM1, TIMP3,
PNPLA6, COLEC12, CLCN6, TARS2, TH, PCBP3, EFCC1, CLN3, FZR1, SF3A1, LEF1, TNNI1, NSF, FBLIM1, ACSBG1, OR4C3, CLDN1, CCP110, TPPP3, SDHA, CHRNB1, SNED1, IRAG1, SEC24D, CDH18,
CRTC3, HOXB13, PKIA, RNF223, SYT6, CBLIF, KEL, WDR1, KAT2B, HTR2C, DIPK1C, TAS2R7, MOBP, AK8, TOP2A, C1QL2, PCYT2, ITSN1, SMTN, TMCC3, SLC67A1, CAST, EEA1, DCK, NRG4,
CFAP298, GUSB, COX10, SCPEP1, GJA3, MR1, CCNH, PRPS1L1, GATM, SLC38A1, GSTP1, GSN, RAF1, ELP3, RETSAT, EDAR, MATN3, CD81, CERS3, DALRD3, GMPS, PARD3, ARMH3, CAB39L, PIGQ,
SEC61G, CD99L2, ENTREP1, CASKIN2, CRTAP, LBX1, GLB1L3, CCDC28B, DRD2, GLIS1, HCK, SCARB1, ALKBH5, TPST2, ZFAND5, EGFL8, SLC49A4, F2R, CFDP1, TULP4, NDUFA6, SLC7A5, CDHR4, GSTO1, DCT,
CEP295NL, PCYT1A, RTKN, COL11A1, NCAM1, SSR1, TXNDC8, SULT1C3, CGRRF1, GANAB, KANK1, KRT5, TMOD3, ADH1C, MRPL45, CDH2, TMEM253, PROM1, RBM47, DTYMK, UCKL1, NUP54, ISLR2, RLIG1, NDRG2,
CHD7, DAP3, SGK1, DCN, PGD, PELI2, RANBP10, RNF13, AIMP2, ANGPTL3, ECH1, PTGDS, SLC25A24, CHD6, IL1B, RFXANK, STK4, PAQR6, TMTC4, HAGHL, CNNM2, ADGRF4, TSG101, BFSP2, AURKB,
MOSPD1, SFN, NR1H4, MS4A13, SPATA16, FIGLA, BBS2, DRD5, RGSL1, KIF12, SLAMF7, WNT7A, PFDN2, B3GNT8, SMO, ZNF503, FAH, SLC67A2, WDR55, BCL2L12, FZD8, PTGR2, CDC42EP5, SLFN5, DNAAF9,
SERPINF1, FGFR2, BCL3, CAPRIN1, FGF21, TSHZ2, MMRN2, CMC2, VTA1, PFKFB2, RBP3, CCT2, UNG, FAM174C, MRPL39, LFNG, CNTN2, EPHB1, POM121L2, DQX1, EIF3H, SORBS3, ZNG1A, C5, TMX1,
DPYSL4, NDUFV3, PRRX1, LMNTD2, GREM1, NDE1, SPRR1A, CRAT, P3H1, CHM, IKZF1, TMEM184B, DCTN2, HJURP, TMEM101, TCF12, PPM1J, TLR2, HTR4, SARDH
